Gene list: Negative Regulation of Immune Effector Process (GO:0002698)
Species: Homo sapiens
Database: Enrichr library GO Biological Process 2026
Set type: genes annotated to a Gene Ontology biological process
Resource: http://www.geneontology.org/

Genes (26):
- CLU (clusterin)
- SLAMF8 (SLAM family member 8)
- CD59 (CD59 molecule (CD59 blood group))
- SMAD7 (SMAD family member 7)
- ENPP3 (ectonucleotide pyrophosphatase/phosphodiesterase 3)
- ZC3H12A (zinc finger CCCH-type containing 12A)
- GRN (granulin precursor)
- TBX21 (T-box transcription factor 21)
- CR1 (complement C3b/C4b receptor 1 (Knops blood group))
- MASP1 (MBL associated serine protease 1)
- IFNL1 (interferon lambda 1)
- HAVCR2 (hepatitis A virus cellular receptor 2)
- CD300A (CD300a molecule)
- TNFSF4 (TNF superfamily member 4)
- LGALS3 (galectin 3)
- RC3H1 (ring finger and CCCH-type domains 1)
- INS (insulin)
- SOCS5 (suppressor of cytokine signaling 5)
- RPS19 (ribosomal protein S19)
- JAK3 (Janus kinase 3)
- LILRB1 (leukocyte immunoglobulin like receptor B1)
- ANXA1 (annexin A1)
- CD55 (CD55 molecule (Cromer blood group))
- FOXP3 (forkhead box P3)
- FER (FER tyrosine kinase)
- RC3H2 (ring finger and CCCH-type domains 2)
